Gene set: MP_SMALL_COCHLEAR_GANGLION
Species: Mus musculus
Database: MSigDB 2026.2.Mm, Mammalian Phenotype Ontology
Description: reduced size of the cochlear ganglion or of the sensory neuron cell bodies that conveys auditory sensation from the organ of Corti to the hindbrain and resides on the cochlear part of the vestibulocochlear nerve (eighth cranial nerve)
Exact source: MP:0003986

Members (17):
- Adgrv1 (adhesion G protein-coupled receptor V1)
- Cdh23 (cadherin related 23 (otocadherin))
- Cys1 (cystin 1)
- Fgf3 (fibroblast growth factor 3)
- Gabrb3 (GABRB3, gamma-aminobutyric acid type A receptor subunit beta 3)
- Hr (Hr, lysine demethylase and nuclear receptor corepressor)
- Igf1 (insulin-like growth factor 1)
- Lhfpl5 (lipoma HMGIC fusion partner-like 5)
- Mpv17 (MpV17 mitochondrial inner membrane protein)
- Myo15a (myosin XVA)
- Ntf3 (neurotrophin 3)
- Ntrk2 (neurotrophic tyrosine kinase, receptor, type 2)
- Ntrk3 (neurotrophic tyrosine kinase, receptor, type 3)
- Pcdh15 (protocadherin 15)
- Pou4f1 (POU domain, class 4, transcription factor 1)
- Pou4f3 (POU domain, class 4, transcription factor 3)
- Slitrk6 (SLIT and NTRK-like family, member 6)
